Organism: Xenopus tropicalis
Source: Alliance of Genome Resources disease annotations
Evidence codes: IEA electronic annotation

Associated genes (1):
- cfap57 (cilia and flagella associated protein 57): implicated via orthology, IEA based on CFAP57 (Hsa)

Disease: spermatogenic failure 95
A spermatogenic failure characterized by multiple morphologic abnormalities of the sperm flagella and markedly reduced progressive sperm motility that has material basis in homozygous mutation in the CFAP57 gene on chromosome 1p34.2.
Identifier: DOID:0070594
Synonyms: CFAP57-RELATED DISORDER; SPGF95
Parent terms: is a autosomal recessive disease; is a spermatogenic failure
